Gene set: NCI-H2030
Species: Homo sapiens
Database: Harmonizome dataset Klijn et al., Nat. Biotechnol., 2015 Cell Line Gene CNV Profiles
Description: disease: adenocarcinoma; non-small cell lung cancer (lung primary) (Cell Line Ontology, CLO_0008041)
Set type: cell line
Association: gene-cell line associations by copy number variation of gene across cell lines
Measurement: copy number variation by microarray

High copy number (1640):
KANSL1L, RPE, LANCL1, ACADL, NDUFB3, MYL1, CFLAR, CFLAR-AS1, CPS1-IT1, CPS1, MIR4740, LOC100507520, LOC100130370, LINC00482, TMEM105, CCL2, CCL7, CCL11, CNOT6L, CYTH1, CCL13, CCL1, CCL8, FRAS1, CASP10,
LOC100506172, CEP131, LOC100507494, LMTK1, MRPL1, PVALEF, USP36, CANT1, C1QTNF1-AS1, C1QTNF1, BAHCC1, LGALS3BP, TIMP2, ENGASE, CEP295NL, SLFN12L, SLFN13, SLFN12, RBFOX3, SLFN11, MIR3186, CNTNAP4, MIR1250, MIR338, MIR657,
MIR3065, MIR4720, SLFN14, PEX12, SNORD7, CES4A, CDH16, CIAO2B, RRAD, CES3, CES2, CBFB, MON1B, SYCE1L, AP2B1, LHX1, TMEM231, CLEC18B, NPIPB15, LOC283922, MLKL, ZFP1, GLG1, RFWD3, DYNLRB2,
CTRB1, CHST6, BCAR1, BCO1, DORIP1, KLHL28, PDP2, CMTM4, GAN, FA2H, RPL10L, WDR59, LDHD, OR10G2, OR4E2, CHST5, GABARAPL2, CLEC3A, PSMD7, TC2N, ADAMTS18, SPRY3, AATF, SNORD127, FANCM,
PRPF39, FKBP3, MIS18BP1, NUDT7, CTRB2, CMTM3, TRIP11, TERB1, NAE1, CA7, CFDP1, OR4C6, FBLN5, TOGARAM1, ZNRF1, ADAT1, TERF2IP, KARS1, VAT1L, MIR4719, HYCC2, IL9R, LOC100508175, CATSPERB, LINC01148,
VAMP7, LINC00871, TMEM170A, FSCB, DYNC1LI2, ATXN3, FLRT2, LOC100506731, LOC100506718, MIR4307, KHDRBS2, OR4M1, MIR2909, DIO2, OR4S2, ASIC2, MDGA2, OR4Q3, MIR548Y, ACTG1, NOVA1, OR4K1, OR4K5, OR4K2, OR4N2,
CEP128, LOC728755, GPR137C, MIR4741, LINC00029, LINC00648, LOC63930, DIO2-AS1, LINC01056, ANXA3, LINC01094, ACACA, RBBP8, GPHN, YTHDF1, MIR124-3, BHLHE23, OR4P4, OR4C11, ERO1A, PSMC6, C17orf78, TBC1D3, LOC100510707, TBC1D3F,
TADA2A, LINC00645, CDYL2, GNPNAT1, STYX, FCER1G, NDUFS2, ADAMTS4, SYT16, B4GALT3, CXCL13, UFC1, USP21, PPOX, HAR1B, HAR1A, NIT1, DEDD, BAIAP2, DUSP14, APOA2, MIR5187, TOMM40L, NKAIN4, FLJ16779,
MIR4326, ARFGAP1, LOC100131826, BIRC7, MIR3196, CHRNA4, SYNRG, YWHAEP7, PFDN2, DDX52, COL20A1, CFAP126, HNF1B, NR1I3, KLHDC9, NECTIN4, POTEM, LOC100653149, DUXAP9, OR11H2, ACKR1, CADM3-AS1, ARHGAP30, OR10J1, FBXO47,
CADM3, LOC646268, LRRC37A11P, USF1, PCP4L1, LOC100506470, FCER1A, OR10J3, CD1A, AIM2, CD1C, CHEK2P2, CXCL2, TSTD1, F11R, WWOX, CDH13, CD1D, UBE3A, SPTA1, IFI16, MPZ, SNORD115-43, CD1E, CD1B,
LOC440434, OR6N1, SDHC, MIR4533, ZNF778, ATP10A, GOLGA6L7, PDCD6IPP2, IGHV1OR15-9, MRPL42P5, KNL1, RPUSD2, SNORD115-44, OR6K2, OR6P1, OR10X1, OR6N2, OR10Z1, OR6K3, OR6K6, SNORD115-47, SNORD115-48, SNORD109B, CD5L, SNORD115-45,
OTUD7A, RTF1, PYHIN1, GABRB3, RAD51, HERC2P9, LOC100132202, GOLGA8G, GOLGA8F, MIR4509-2, MIR4509-3, LOC645202, GOLGA8M, CCNDBP1, LOC100506384, LOC400553, ACSF3, HERC2, BANP, RAD51-AS1, CDT1, CCDC32, APRT, MIR548AG2, OR6Y1,
FCRL1, CDAN1, LOC100289656, FCRL2, MTMR10, WHAMMP2, FAN1, NDUFAF1, NUSAP1, GOLGA6L6, HERC2P3, GOLGA8CP, LINC00929, OR10J5, IVD, KNSTRN, CHST14, BAHD1, OR10T2, NBEAP1, LINC01193, MIR3118-4, MIR5701-2, MIR5701-1, POTEB2,
LINC00304, APCS, ITPKA, LOC400558, LASP1NB, LTK, ARHGAP11B, CHRFAM7A, GOLGA8T, GOLGA8J, ULK4P3, LINC02249, CRP, GOLGA8H, ULK4P2, LOC100652840, SHF, LOC100130111, TXNDC16, SNORD68, RPL13, HERC2P10, OR10K1, OR10R2, FCRL3,
OIP5, ZNF469, SLC22A31, CDH15, BLOC1S6, HMGN2P46, SLC30A4, RAD51D, NOD2, CBLN1, TMEM62, SPG7, TMCO5A, OR10K2, SLC28A2, AFG2B, KLF13, MIR147B, COXFA4L3, ZNF423, DISP2, MIR4715, TRPM1, BUB1B, IL17C,
UBE2CP4, MNDA, CYBA, THBS1, MIR211, PAK6, RAD51L3-RFFL, SRP14, TJP1, RFFL, RTF2, ZC3H18, UBR1, C16orf78, MVD, GCNT7, CASS4, LINC00685, LOC646214, CXADRP2, PLCXD1, LOC100288637, MIR548F2, MIR5189, TTBK2,
ZFPM1, FBXO31, CYLD, FNDC8, CCDC9B, PHGR1, INAFM2, GATM, DPH6, NLE1, GOLGA8A, LOC100129215, MIR1233-1, UNC45B, PLCB2, LOC100505948, MIR4722, SNAI3-AS1, ANKRD63, PIEZO1, CTU2, SNX20, GPR176, UBE2MP1, HIKESHI,
FSIP1, LIG3, CD99, OIP5-AS1, CHP1, BMF, LOC100128714, LOC100505534, MAP1LC3B, EXD1, CPNE7, MGC34800, SALL1, PAK6-AS1, SRP14-DT, SOD1P2, LOC100130156, EIF2AK4, APLF, LOC100289580, FBXO48, ZCCHC14, SNAI3, SPRED1, CSTF1,
PLA2G4E, RNF166, DHRSX, NF1P2, FAM209A, FAM209B, ZNF830, LINC00311, CCT6B, KLHDC4, LOC339059, LOC100505502, CTDSPL2, ZEB1, MIR3942, MIR5093, LOC727710, CDIN1, TERB2, CHRM5, DPEP1, NKD1, CHMP1A, TFAP2C, ZEB1-AS1,
EMC7, PGBD4, FMN1, SPG11, SLC12A6, ZNF770, AQR, SPATA33, GOLGA8DP, MIR4509-1, GOLGA6L1, IRX5, NOP10, CRNDE, TENT4B, GABRA5, AURKA, PATL2, LOC100507201, EIF3J, LINC02915, ANP32AP1, CSNK1A1P1, B2M, LOC145845,
VPS9D1, VPS9D1-AS1, FOXC2, SPATA2L, CDK10, LOC100129055, ZNF33A, ZNF37A, ZNF25, MTHFSD, FLJ30679, ZNF276, LOC727924, HEATR3, EIF3J-DT, NUTM1, LPCAT4, TCF25, JPH3, TRIM69, LINC02694, ARHGAP11A, COMMD3-BMI1, BMI1, COMMD3,
LOC100288619, GOLM2, FANCA, WDR72, SPIRE2, PROCA1, ZNF248, SNORD4B, SNORD4A, TLCD1, SNORD42B, SNORD42A, RPL23A, RAB34, CNEP1R1, PWRN1, GTPBP4, TMCO5B, SDF2, GOLGA8O, GOLGA8N, GOLGA8K, LOC100653133, ULK4P1, WHAMMP1,
SUPT6H, FOXL1, MIMS2, LINC01082, LOC1720, SQOR, ANKRD26P1, LOC100130992, OCA2, REREP3, EMC4, WDR37, CA5A, TMEM132E, C16orf95, GREM1, SLC7A5, TMEM132E-DT, FENDRR, LINC00922, ZNF33BP1, IDI2, CLMB, GSE1, SEPTIN11,
MIR4510, EMC8, ANKRD30A, IRX6, CDH11, SHCBP1, NPAP1, MIR1910, COX4I1, KATNBL1, TSHZ2, FOXF1, LARP4B, LOC145783, LINC02167, KIAA0513, CDH8, LOC100507663, LOC100289455, LOC100499489, N4BP1, NEK8, EBLN1, MLLT10, SEMA6D,
HCRT, GHDC, KCNH4, AA06, RSL24D1, DNAJC1, AVEN, SCG5, RAB5C, GAD2, GINS2, SPAG6, ZFP64, IDI2-AS1, MC1R, SLC35G3, UNC13C, LINC00102, TUBB3, ZBED1, IDI1, RNA5SP411, LOC100507480, BRD7, ZNF438,
PLEK, TUBGCP5, OR4N3P, VPS35, MMP2, ADCY7, TAF3, FAM238C, GOLGA8B, MIR1233-2, PHKB, LINC02911, LINC00919, LOC100507445, ZDHHC7, KCNH5, MTRNR2L7, FUNDC2P2, DBNDD1, AFG3L1P, CFAP263, MIR1268A, PRSS54, DEF8, CENPBD1P,
MAGEL2, SVIL2P, CHRNA7, IRX3, BLTP2, LPCAT2, STARD9, SUCLG1, DHRS11, PLA2G15, SLFN5, ESRP2, CAPNS2, OR4M2, OR4N4, ADARB2, PITRM1-AS1, LINC00917, PARD3, TMEM208, LYZL2, PRPF18, RAB27A, MYO3A, CIDEB,
LTB4R2, MIR4716, LTB4R, MYLK3, ORC6, NOP9, DIP2C, DHRS1, COPS2, IL3RA, SLC25A6, MASTL, ACBD5, ANKRD26, YME1L1, POLDIP2, MIR4723, TNFAIP1, VMA12, CSNK2A2, LINC00200, SLC7A6, TMEM97, CRISPLD2, MIR4481,
DPEP3, NDN, DPEP2, CRLF2, CASC16, ASMT, LINC00596, HDIP1, LRRC37A6P, HSPB9, KAT2A, DHX58, CIBAR2, SLC12A4, LOC100653086, GJD2, ASMTL, PITRM1, KIFC3, KATNB1, CSF2RA, ASMTL-AS1, SEPTIN7P9, ADGRG5, ITFG1,
GALK2, TOX3, MIR548Q, IFT20, SLC7A6OS, CNGB1, PRMT7, MIR5699, DIP2C-AS1, SIAH1, SEBOX, CCDC102A, FAM238A, MYO19, ADCY4, LONP2, LOC100507577, NDUFAF4P1, MRM1, LOC729159, SPACA3, NFATC3, SFTA1P, APOOP5, RSKR,
CFAP20, DDX28, CGNL1, ITIH2, EXOSC6, RABGGTA, SPAG5-AS1, LINC00999, MINDY3, GPT2, TGM1, SUV39H2, HSPA14, USP10, FAM238B, LOC642131, CCL17, MPP7, GAS8-AS1, CCL22, LOC146513, DRC4, DNAAF1, LINC00700, IRF9,
DUS2, STAT5B, ARMC3, ATP5F1C, NETO2, SHC4, BCL2L2, PPP1R3E, PABPN1, BCL2L2-PABPN1, NUDT5, FBN1, FCSK, ODAD2, ZNHIT3, HOMEZ, LCAT, DDX19B, KIN, CES5A, CNTNAP1, DHTKD1, ABCC12, LOC100507534, AARS1,
GGNBP2, ABCC11, MIR604, LOC388282, FBXL9P, HSD17B7P2, LOC283070, PIGW, CX3CL1, SEC61A2, LOC100506083, DDX19A, VTN, MIR548AK, RYR3, COG4, SVIL, PIP4K2A, IRF8, ZFHX3, HSD17B2, FHOD1, TAF1C, COQ9, POLR2C,
SDR42E1, DOK4, CIAPIN1, DNAAF4, ZNF280D, CDNF, LINC00710, ABI1, ST3GAL2, RNU6-21P, ITGB1, SLC22A17, TRAF4, MAF, DNAJA2, ACTC1, RSU1, REC8, GNAO1-AS1, EID1, WAC, CEP152, KLHL36, MIR628, PRDM7,
APBB1IP, NEDD8, NEDD8-MDP1, LOC645405, EDC4, LOC283856, NRN1L, CHMP4A, TM9SF1, IPO4, TSSK4, MDP1, DNAAF4-CCPG1, GMPR2, TINF2, FITM1, EMC9, PSME2, PSME1, MPHOSPH6, WFDC1, RIPK3, ADARB2-AS1, CCDC7, PSKH1,
PSMB10, THAP11, CTRL, NUTF2, CCR10, ATP2C2, DCAF11, RNF31, RNU6-23P, PLEKHH3, PYGO1, PIERCE2, CENPT, TSNAXIP1, SFMBT2, TUBG2, WWP2, LINC00702, DCLRE1C, DHRS4-AS1, DHRS4, PWRN2, MEAK7, CELF2, LOC100128908,
C14orf119, LOC400548, ARL5B, VRK2, CCPG1, ELMO3, PDSS1, CES1P1, GINS3, SLC9A5, CARMIL3, TPPP3, TRDMT1, CCL14, CCL15-CCL14, STAM, CCL16, SLC6A2, MATCAP1, E2F4, MIR328, EXOC3L1, HACD1, CCL15, PCK2,
SMG1P7, MIR140, RANBP10, NRL, CDC123, CCL23, DRC7, CMTM2, GFOD2, ADGRG3, LOC100653057, TEX9, SPAG5, MNS1, LOC100132055, URAHP, LINC00701, MALRD1, PHAF1, COTL1, CHRNB4, PGBDF, PRTG, HSDL1, ITGA8,
ALDOC, ZDHHC1, ARGFXP2, MTPAP, PIGS, MC3R, GATA3-AS1, ACD, ENKD1, PARD6A, C16orf86, CARMIL2, INO80, PIGB, MMP15, CKLF, CMTM1, CKLF-CMTM1, WAC-AS1, RNF212B, TK2, GATA3, MARVELD3, GAS2L2, CTCF,
USB1, RASL10B, SPMIP8, CES1P2, PTCHD3P1, MAP3K8, CES1, ZNF319, RFX7, SPPL2A, NOB1, BAMBI, CLEC18A, OTUD1, RSPRY1, ARL2BP, FGF7, ONECUT1, CHTF8, JCAD, RETREG3, TUBG1, PSMC3IP, COASY, MLX,
GNAO1, CPNE6, HSD11B2, DHRS4L1, ACIN1, LRRC36, SECISBP2L, CELF2-AS2, KCTD19, PLEKHG4, NKIRAS2, ZNF385C, LOC100507656, FAM227B, MIR4431, LOC100505942, NOL3, AGRP, MYH7, DNAJC7, CNP, RIPOR1, MBTPS1, PHLPP2, TLN2,
NSUN6, MIR208B, TRADD, HSF4, B3GNT9, FBXL8, LOC642426, CMTM5, OR11H12, DUOX1, IL25, NDRG4, FTO, ADGRG1, ZFHX2, PPP1R21, THTPA, AP1G2, SLC13A2, ATP6V0D1, SEMA7A, UNC119, EFS, KCNG4, DHRS4L2,
GDI2, MYO5C, LINC00837, SARM1, ADAD2, LOC729313, ACTR3BP5, HSP90AB4P, MYO5A, BEND7, MIR3935, SNORD111B, MIR1266, LRRC37B, SH3GL1P1, UTP4, CCL18, MMP28, TAF15, SNORA70D, CBLN3, SLC7A8, CMIP, CHRNA3, MKRN3,
MIR4508, MYH6, CEBPE, CDH24, TMEM236, KHNYN, PSMB11, PTCHD3, GLDN, JPH4, GOLGA2P6, CBLN4, FANCL, SNTB2, PTF1A, ITIH5, FOXN2, PSME3IP1, ARHGAP12, AQP9, NFATC4, NAGLU, SDR39U1, UPF2, RAB18,
MIR3182, NLRC5, HAS3, CLEC18C, UBL7, MINAR1, PDXDC2P, UBL7-DT, PSMB5, CCDC3, CETP, NQO1, VPS4A, ODAD4, C14orf93, MIR208A, SMPD3, RBM23, SLC46A1, PRMT5-AS1, AP4E1, PRMT5, MSRB2, NUP93, CALB2,
CMTR2, TAT, LOC100132529, ATP6V0A1, CHST4, HERPUD1, CCNY, PLLP, PDF, FTO-IT1, COG8, FAM107B, DTWD1, FZD8, MIR4683, SLC12A3, TASOR2, GPR158, MAPK6, GABPB1, NYNRIN, RPP38, RPP38-DT, MIR5010, ACBD7,
MIR548AT, RORA, FAM222B, SETD6, VIM-AS1, LINC00838, HSBP1, AP1G1, MIR938, SNORD111, SUZ12, LOC399715, PLXDC2, LYZL1, KIF5B, ECHDC3, MIR511, MRC1, GNB5, GJD4, DCAF13P3, CUBN, COPRS, ZNF23, CAVIN1,
STAT5A, TANGO6, LOC399716, EPC1, FOXN1, ZNF19, NEBL, ZNF821, ATXN1L, SLC38A7, ICE2, RHOT1, ACLY, DHRS2, CHRNA5, MLYCD, PSMA4, GABPB1-IT1, HYKK, MKX, VIM, ZFP90, AMFR, CREM, IL15RA,
C10orf67, MIR3611, MTHFD2L, KLF6, CLK3, CACNB2, ARID3B, GABPB1-AS1, PARD3-DT, MIR138-2, CCL5, HEATR9, TRPM7, MIR4513, CYP1A2, CSK, MEIG1, NEDD4, HCCAT5, LEO1, OLAH, FOXB1, MIR1254-2, SNORD71, C1QL3,
SH2D7, GOT2, CHD9, TMEM98, GPR158-AS1, APBA2, DMXL2, REM2, LRP10, NLK, BBS2, SLC39A12, CPNE2, ANXA2, NGDN, CUL2, DNAH6, STAT3, TBC1D2B, SF3B3, KLHL11, IST1, LOC91450, BCL2L10, IREB2,
MIR4712, NUDT21, OGFOD1, MIR4707, HAUS4, AJUBA, DCLRE1CP1, CNOT1, HMG20A, MCM10, SNORA46, LOC100506596, PRKCQ, CYP19A1, CDH3, PLCG2, USP8, STXBP6, SNORA50A, RDM1, LYZL6, PRKCQ-AS1, PPY2P, EDC3, IDH3A,
MT1M, MT1E, MT1X, MT1H, MT1F, MT1G, MT1A, MT1B, MT1IP, MT1DP, MT1JP, MT1L, NRP1, LMAN1L, CYP1A1, PYY2, NIP7, USP6NL, RPGRIP1L, KRT18P55, MIR4713, TMOD2, NMT2, MT3, CCL3,
MT4, IL16, ST8SIA6-AS1, MYO1D, IL2RA, PMFBP1, NFAT5, MIR4434, PKD1L3, ARHGAP21, FAM171A1, TMED6, UTP6, STARD5, TMOD3, KLHL10, ATOSA, CMA1, SKIDA1, CELF2-AS1, ARPP19, DHX38, PROSER2, PEAK1, UGP2,
ST8SIA6, SCG3, OPTN, TXNL4B, CDH1, CPLX3, USP50, CIB2, REC114, NPTN, CD276, PROSER2-AS1, CFAP36, RBM17, SUSD6, MMP14, FRMD4A, AFTPH, CCL4, MT2A, BEAN1, TIPE3, DHODH, GZMB, CTSG,
GZMH, SEPHS1, LYSMD2, HP, HERC1, MIR190A, SLC39A12-AS1, ULK3, DIS3L, PDPR, LINC00597, C16orf46, NT5C3B, MIR1915, MIR548AD, OSGIN1, USP3-AS1, FBXL22, TMC3, AKTIP, MIR1538, CA12, COMMD1, SETD3, MIR3156-3,
LINC00703, ACSBG1, UCMA, LINC00709, FKBP10, RNU6-6P, PTER, MIR1915HG, SLC38A8, MIR4293, FAM81A, ATMIN, MTIF2, PRORSD1P, PPIAP30, CCDC88A, MIR3155B, MIR3155A, LOC729911, CYP11A1, LOC100289511, LOC729739, CDH5, P3H4, TERF2,
PHYH, MIR4675, TIPIN, SCARNA14, LYRM9, MIR495, MIR543, HPR, THNSL1, MIR1193, MIR494, ENKUR, SCAMP2, KIAA1217, NECAB2, LINC00708, TBC1D21, USP3, PKD1L2, HACD3, RNU6-19P, INTS14, SRSF5, DPP8, PRTFDC1,
LOC100128356, GCSH, SLC24A1, PFKFB3, LOC100128979, RPS27L, CCL4L1, CCL4L2, CCL3L1, TBC1D3C, TBC1D3H, LACTB, MIR1185-2, MIR376A2, MIR376A1, MIR376C, MIR376B, MIR300, MIR654, MIR1185-1, LOC100293211, ABCD4, RAB8B, MIR184, APH1B,
MIR1197, MIR379, MIR411, MIR380, MIR323A, MIR758, MIR299, MIR329-2, MIR329-1, WDR35, POTED, TTC32, ADAM6, FAM30A, TPM1, MIR1265, RHBDL3, LINC00920, TM6SF1, CYB5B, RBL2, KRT17, MIR4734, MIR4726, MLLT6,
TGIF2LY, FAM219B, MPI, KRT42P, ZMYND11, SPTB, DNAJA4, INSYN1, CCDC177, MATN3, LINC00278, LOC100129617, VRTN, NT5C1B, MIR544A, MIR889, MIR539, MIR381, MIR655, MIR487B, MIR487A, MIR603, CCT5, NT5C1B-RDH14, EPCAM,
RDH14, LOC643802, VSX2, MIR559, BCL11B, CCT4, VAC14, PPCDC, SCAMP5, IL34, SKIC8, GCNT3, CENPN, GTF2A2, PLEKHD1, SLC38A10, BNIP2, HDGFL3, RPS4Y1, MIR382, ASB13, MAP2K1, PRINS, TTLL5, BNC1,
ERG28, NRXN3, COX5A, JAG2, LINC00707, WDR25, ARHGDIA, SLC10A1, ALYREF, ANAPC11, CLBA1, RPP25, TUBB8, EIF1, C17orf75, FLVCR2, KRT16, NPB, DLK1, NUDT14, HCN4, PCYT2, CMC2, ANKRD34C, MIR4507,
VAC14-AS1, MIR485, MIR134, MIR668, MIR323B, KCNN3, DBIL5P2, SIRT7, DICER1, FAM161A, SNUPN, CCDC85C, CRABP1, BABAM2-AS1, NDUFAF8, LOC100132215, OTX1, JUP, SLC25A47, GPR132, MDH1, LOC100506290, MAFG, SERPINA2, HOMER2,
AHNAK2, TMED3, PPP4R3B, MRPL45, MIR345, RNU6-15P, MEG3, WARS1, BEGAIN, PCGF2, MIR4263, ATPSCKMT, SHOX, PPP2R3B, MIR3690, XGY2, SRY, AKAP17A, P2RY8, CD99P1, ATG2B, WDR20, NEBL-AS1, WDPCP, CISD3,
PPP1R27, GCGR, P4HB, MCRIP1, SLC25A10, CDCA4, ARHGAP23, PSMD11, YY1, TEPSIN, GAST, SUPT16H, SNORD8, SNORD9, SNORD16, RPL4, SNORD18A, SNORD18C, SNORD18B, ZWILCH, MIR4512, CHD8, CCNK, FAAP100, DICER1-AS1,
LINC00706, WHAMM, MTSS2, LOC100506358, MIR632, SNAPC5, ZNF207, MIR770, DENND4A, UNC79, MIR154, MIR496, SLC25A29, MIR3173, BRF1
